Organism: Homo sapiens
Source: Gene Ontology annotations
Aspect: biological process
Evidence codes: IBA biological aspect of ancestor; IDA direct assay; IEA electronic annotation; TAS traceable author statement

Genes annotated directly (6):
- NCR1 (natural cytotoxicity triggering receptor 1): involved in, TAS PMID:15654827
- PIK3R6 (phosphoinositide-3-kinase regulatory subunit 6): involved in, IDA PMID:11062502; IBA
- LEP (leptin): involved in, IDA PMID:12504075
- KLRB1 (killer cell lectin like receptor B1): involved in, IBA
- KLRC2 (killer cell lectin like receptor C2): involved in, IEA
- KLRC1 (killer cell lectin like receptor C1): involved in, IEA

Further genes annotated to more specific terms (42):
CEACAM1, LILRB1, KLRC3, CLEC12B, CRK, TGFB1, SERPINB9, PIK3C3, PVR, IL12B, CADM1, HLA-E, NECTIN4, INPP5D, IL12A, LGALS9, HLA-A, KLRK1, IL21, KIR2DL4, MICA, GRB2, AP1G1, RAET1E, CRTAM,
CD160, NCR3, KLRC4, CD226, HLA-F, LAMP1, ARRB2, HLA-B, KLRD1, HLA-C, SERPINB4, NECTIN2, SLAMF6, HLA-G, HAVCR2, RASGRP1, TIGIT

GO term: regulation of natural killer cell mediated cytotoxicity
Any process that modulates the frequency, rate, or extent of natural killer cell mediated cytotoxicity.
Identifier: GO:0042269
Synonyms: regulation of natural killer cell mediated cell death; regulation of natural killer cell mediated cell killing; regulation of NK cell mediated cell death; regulation of NK cell mediated cell killing
Parent terms: is a regulation of leukocyte mediated cytotoxicity; is a regulation of natural killer cell mediated immunity
Regulates: regulates natural killer cell mediated cytotoxicity
Child terms with annotated genes: regulation of natural killer cell mediated cytotoxicity directed against tumor cell target (9); regulation of natural killer cell degranulation (5); negative regulation of natural killer cell mediated cytotoxicity (25); positive regulation of natural killer cell mediated cytotoxicity (25)
